Organism: Mus musculus
Source: miEAA, miRTarBase mature

microRNAs (8):
- mmu-miR-129-1-3p
- mmu-miR-129-2-3p
- mmu-miR-1896
- mmu-miR-3064-5p
- mmu-miR-3085-3p
- mmu-miR-3110-5p
- mmu-miR-5125
- mmu-miR-532-3p

microRNA set: Tstd3
